Kinase: PKCT
Species: Homo sapiens
Database: KEA3, The Kinase Library library
Content: substrates predicted from peptide-array kinase motifs

Predicted substrates (940):
CDKN1B PPP1R12A WNK4 PPP1R10 SHKBP1 DES PDE4D MARK2 NF1 CLDN23 PFAS GRK2 ZFYVE26 SCAF4 OSBPL5 CABLES2 CCDC8 CLASP1 BIVM DEPTOR KCNMB4 RPS27L C2CD2L APOBEC3G CHERP
INTS3 TRPC6 ARHGAP22 PFKFB2 RGS10 PML ATP1A1 ATP8B1 ETV5 MYCT1 DENND3 HOXA9 CACNG2 PKP1 RAPGEF6 SH3PXD2A ATR KIT IRF2BPL AKAP13 PLCG2 CEP128 NLGN4X ZNF212 YBX3
TCEAL1 RUNX2 H2AC6 GPR15 SHC1 MPRIP ABR TANC1 CCDC88B ZDHHC5 RASAL3 TOPBP1 SLC18B1 LLGL2 TRPV1 PDE1C BLVRA TRPV6 PRKDC IER2 RPL34 TKFC MEX3C BCL2L11 PSEN1
CDC27 NUFIP2 PRP4K MAP4K3 CASP3 PLEC BMPER ALYREF HECW1 DDX20 NHS RPS27 ADRA1D CEP170 CHEK2 RUNX3 MYO3A PYGB CLK4 DCAF11 SUPT16H CHN2 PRRC2B ACIN1 PIK3R5
NGFR USP13 MORC3 PPP1R12C TRIM17 NOP2 PREX1 GMIP ROCK2 FHOD1 NCF1 CRACR2B KCTD10 ADD1 JPH1 CIC PLXDC2 CDK18 SREBF1 KCNQ5 TCF3 PPP2R5A UFD1 SLC14A2 NHERF1
PIMREG SVIL HUWE1 PLXNB1 MINK1 COMMD3-BMI1 SEPTIN2 SLA2 DMXL1 SLC8B1 BAG6 CHRM1 HLCS KCNQ2 ANKRD33B MRE11 RAP1GAP2 FEN1 CDR2L IGFBP1 ADD3 FIGNL1 ICAM3 GRN RAD18
FOXK2 AKAP6 NAA38 NEDD4 KAT5 AKAP9 PPARGC1A BRPF1 PLCL1 WDR13 PRRC2A KCNAB2 CASP9 E2F1 PRICKLE2 KNL1 BEST1 PRPF38B BNIP3 RBBP6 ASH1L PDE4A CLOCK SNAI2 ATF1
NCOR2 CYP3A4 MYO18A DGKD BCCIP PRM2 ESR2 NRDC SRSF3 MEPCE PPP1CA F2RL1 VDR GNAZ PRKCH FMNL2 FOXO1 RSRC1 RNFT2 GPKOW LIMK2 MBP FNIP1 MYOD1 RBM15
CHKB AGAP2 PDE3B EML3 GATA2 LDB1 PHF3 IGF2BP3 TOPORS PKP3 KIF2C ACAP1 ILK TAOK1 DLGAP1 PHC2 MDFI PRRC2C PPHLN1 ARHGAP45 CCPG1 AKAP5 TRMO CLCN3 SHROOM3
P2RY2 RACGAP1 GOLGA3 IFI16 VHL DDA1 CDCA8 MYO9B GRK7 MKI67 EDC3 CDKN1A PHF14 FARP2 RBM25 CDK17 ZNF609 MCM4 MYOF PDE11A GTF2I CLCN2 SLC66A2 OSBPL10 PRKD2
NDUFS4 NUMB PLPP6 SRF MAP4K2 MAP3K2 PIN1 PARP4 UBE2O S1PR1 RASSF1 FOXG1 PLK1 GATA4 KRAS TFAP2A WDR11 ARL6IP4 PLEKHA5 GPRIN1 KATNA1 DLG1 TCF20 FASN JMJD6
PTPN12 SYTL2 ARHGAP11A SETD1A CHD1 HNRNPK EFS TBC1D10B PKD1 PPP1R12B TNFRSF1A BMI1 ZMYM4 OSBPL1A CAMSAP1 LIMD2 AKNA ABCB1 PALS2 FAM219A HOOK1 SF1 GNA15 ARHGAP23 SLC9A5
VRK1 PDE4DIP ZNF407 ARHGEF11 AQP9 MACF1 DENND4C FRS2 PYGO2 DCBLD1 EDNRA RPS6KB2 H2AC19 BRCA1 CENPA SBSPON MAP4K4 CBX4 ARHGAP19 EPS8L1 PTPN5 MSX2 ARHGEF2 KPNA3 PFKM
PELI1 RBM8A HRC PDXDC1 KCNJ8 PDGFRA DENND1C SLA TIMM50 GUCA1B RNF111 PLEK LARP1 MTCL2 PHLPP2 DDX56 LTF TNFRSF4 CNP WDR81 TRIM3 IRAG1 LLGL1 NUMA1 WDR62
RGS18 PTPRB LHX3 MYO7B GPATCH2 RPL15 APC IRS1 SAMSN1 MARCKS SRC DAPK3 MYD88 ENDOG PKP4 CHMP4C LARP4B TACC2 TRA2B ZC3HAV1 CEP170B ZNF561 FOXK1 LRRFIP2 KIF2A
DSN1 RNF217 TMEM169 KCNH2 DEPDC5 SRSF8 GRIK1 MAP3K7 RANGAP1 ZBTB44 NCAPD3 TRPM8 PTPN6 REM2 BTK RPL28 SPECC1 RAPH1 YWHAG PLEKHG3 PIP5K1C SPATS2L EGFR USP35 NDRG2
HLA-A KLF10 COIL NKTR GIT2 LBR ARHGEF26 DGAT1 ARHGAP21 LIMA1 SON PDE4B NCF4 FGG PDE3A ARGLU1 SLX9 TACC3 GAS7 FHOD3 KCNJ16 SHISA2 TACC1 PPFIA3 MYO1E
CACNA1C H2BC3 SLC12A5 TP53RK SYT6 FBXW7 RAB40C NUCKS1 NOS3 EI24 ILF3 DSP KANK1 EPB41L4B IRS2 MYO1F REPS2 HTT APOBEC3B TROAP BLTP2 TRPC3 SPECC1L BNC1 NRF1
CGNL1 ZCCHC17 SYTL1 EP400 REV3L GTF3C1 GPATCH8 F11R LYST GNS CDK13 CUL4A DDX1 RBM34 CFTR KTN1 FGF1 ARPC5 DENND6A PRPF40A MCF2L BORCS6 DRD2 POLR3D CARD9
SLC18A2 DOCK6 NSMCE4A GRIN1 BIRC6 MEX3D PABIR2 CKAP2 TRPC1 KIF13B DLGAP4 NCK2 RAB25 DUSP11 SRSF4 GRM7 PHF2 RARA RRAD GRIA1 TP53 TTK RAP1B SRSF10 ARHGAP17
DVL1 DLG5 SPN DNTTIP1 FRMD4B SYNE4 TWIST1 PCGF2 GIPC1 PPM1H IL1A RASGRP1 GTSE1 KIF4A ABI1 NUP98 PLCL2 BCL7C UBASH3B SGCB GLUL SCAF11 RALA ZNF687 SF3B1
VPS13D VTN TRPM7 STX12 NET1 AKAP12 NOP56 YWHAZ RASA2 KCNAB1 TAOK2 NFKB2 PRKAG2 NCAPH DONSON MAP3K11 GYS1 WNK1 SACK1G NSD2 MAGI3 CYTH1 PAK3 RASAL2 LRFN4
CTDSPL2 SRI TRA2A SASH3 SETD2 UBR5 ERN1 ETV1 COBLL1 CDC25A NFIC NADK BAD THSD1 KCNQ3 GATA6 FXYD1 DDX3X PCF11 PITPNA CRYBG3 ZZZ3 NUMBL DEF6 HEATR3
DMXL2 FOXP1 NF2 FHDC1 ETHE1 UTP20 SCAF1 NR2F6 NKAP NKX3-1 MIDEAS PPP1R8 PITPNB SP100 NEO1 SLC1A3 IMMT SEPTIN1 H2AC20 SRRM1 TNNI3 JADE2 RARG HMGN5 SH2B1
SRSF1 RPP38 ATOSB TBC1D4 SGO1 TPR LATS2 SECISBP2L RHBDF1 ZFC3H1 TUSC2 CCT6A PTPN14 ARRB1 EPSTI1 TACSTD2 TNIK ARHGEF17 TRPS1 SRRM2 RGL2 CLK2 RIN2 CDC25B PFKP
KIF3A MISP3 PXN RPS6 SLC6A15 HNRNPL CCDC120 ZNF148 SACK1H CASKIN2 RBM15B BLNK GRID2IP YWHAB FOSL2 AHR NFATC4 RALB RIPOR2 LAD1 SPNS1 PCM1 ARHGAP35 SRSF6 KCTD15
ERBB2 ADRB1 PACSIN2 H2AX HMGN1 ARFGEF2 HPS3 PEBP1 FOXP4 SSTR5 DAPK1 JUP UCKL1 SMARCB1 NAB2 ANK3 HELLS RPTOR RASGRP3 FOXP3 ADD2 IRF2BP2 LEMD2 SELENON RNF123
CAPN2 PLIN5 DOCK7 FMNL3 RUNDC3A SLC45A4 ATP10B URI1 AEBP2 PTPN22 GATA3 BCORL1 PTGDR2 VCP SRSF7 IRAG2 ARVCF ZC3H11B HEXIM1 CAMSAP2 PPP1R16B OSBPL3 HMGB1 CDC42BPA ARHGEF7
KIF23 HASPIN AURKB MARCKSL1 TGFB1I1 SLC4A4 DAXX PHACTR2 BOD1L1 CD74 ALKBH5 SRSF5 SMCHD1 PTPRA H1-10 UNC45A NUP133 PLEKHA6 CRYBG1 ARHGAP10 KIF20A PHLDB1 NIFK SEPTIN9 H2AC18
EMSY CASR DTL CPSF7 LMO7 PDCD4 SRSF12 PIKFYVE MICALL1 KIR3DL1 ADRB2 PLEKHA3 CDCA7 STK32C NEXN HDAC6 TAF2 MLF2 STK39 KIF27 CDK12 TAF15 MAP4K1 PAK4 WDR37
PKD2 IL2RA TERT CDCA2 HSD17B11 MTCL1 BMP2K ESR1 TTF1 RIPOR3 BICD1 HBP1 CEP131 DR1 CAPN1 MPP1 RTN4 CDK9 PHACTR4 ADCY5 CCNYL1 KPNA6 YY1 ARHGAP39 STAR
ZNF562 SCN7A CACNA1B INCENP CCDC86 BRD1 MTUS1 PRRT3 ZC3H11A DCLRE1C NHSL3 MSH6 NSD1 DAPP1 SYNE2 CLK3 GJA1 SUN1 NOLC1 CACNA1H RBSN NECTIN4 H2AC21 DOCK8 FOXO3
SRGAP2 CUX1 GABRB3 ARHGAP9 RNMT ADRA1A MTF2 RAPGEF2 NFATC1 EP300 CAD ZFP91 FTSJ3 RND3 MYBPC3 FLNB WIPF2 RHBDF2 ARHGEF18 PIK3AP1 AGAP3 OSBPL11 ARAP2 RICTOR DLC1
PRKD1 AMPH SPRY2 STON2 SELL REEP3 DGKG CAMSAP3 TPX2 OXR1 BAHD1 PLD1 PIGB RERE STX7 INO80C NCK1 FSCN1 DPYSL2 PPP1R3G PIM1 RALGAPB PLEKHN1 DUOX1 MAPKAP1
MTMR14 GANAB PDE4C PARP10 KMT2A DDX17 CREBBP TTC7A DVL3 ATRX DGKZ PLEK2 LIMCH1 GPRIN3 PTPN11 KIN NCAPD2 PLPP7 KCNK9 AHNAK2 MTMR10 KRT18 TNRC6B LPAR1 MKNK2
P3H3 TBC1D1 GABRB1 MYL9 L1CAM SPIRE1 TGM2 MDC1 HPS5 PITPNM1 SACK1E KCNN2 TOR4A FRMD8 SLC9A1 SRSF2 KCNK12 CREB1 PABIR1 ORAI1 HPSE PANK2 RSBN1 TMEM238 RPL4
USP43 NUSAP1 TJP3 SYNPO2 CASKIN1 KCNK3 ARHGEF12 CASP6 PRICKLE3 TICRR COPS7A HERC1 PIANP DDX39A ESF1 PPP2R5D SETMAR CYTH2 FLII OTUD4 RBM17 FRYL FERMT3 IQGAP3 TTC39B
GATA1 RBM12 KDM1A SORBS1 FAM47A PRM1 JADE3 PACS2 SLC39A7 ILDR1 MCM2 SOX9 PA2G4 AATF ZFP36L1
